Gene list: Regulation of Apoptosis
Species: Homo sapiens
Database: Harmonizome dataset Reactome Pathways 2014
Description: Any process that modulates the occurrence or rate of cell death by apoptotic process. (Gene Ontology, GO_0042981)
Link: http://www.reactome.org/PathwayBrowser/#/R-HSA-169911
Set type: pathway

Genes (50):
- ARHGAP10 (Rho GTPase activating protein 10)
- PAK2 (p21 (RAC1) activated kinase 2)
- PSMA1 (proteasome 20S subunit alpha 1)
- PSMA2 (proteasome 20S subunit alpha 2)
- PSMA3 (proteasome 20S subunit alpha 3)
- PSMA4 (proteasome 20S subunit alpha 4)
- PSMA5 (proteasome 20S subunit alpha 5)
- PSMA6 (proteasome 20S subunit alpha 6)
- PSMA7 (proteasome 20S subunit alpha 7)
- PSMA8 (proteasome 20S subunit alpha 8)
- PSMB1 (proteasome 20S subunit beta 1)
- PSMB10 (proteasome 20S subunit beta 10)
- PSMB11 (proteasome subunit beta 11)
- PSMB2 (proteasome 20S subunit beta 2)
- PSMB3 (proteasome 20S subunit beta 3)
- PSMB4 (proteasome 20S subunit beta 4)
- PSMB5 (proteasome 20S subunit beta 5)
- PSMB6 (proteasome 20S subunit beta 6)
- PSMB7 (proteasome 20S subunit beta 7)
- PSMB8 (proteasome 20S subunit beta 8)
- PSMB9 (proteasome 20S subunit beta 9)
- PSMC1 (proteasome 26S subunit, ATPase 1)
- PSMC2 (proteasome 26S subunit, ATPase 2)
- PSMC3 (proteasome 26S subunit, ATPase 3)
- PSMC4 (proteasome 26S subunit, ATPase 4)
- PSMC5 (proteasome 26S subunit, ATPase 5)
- PSMC6 (proteasome 26S subunit, ATPase 6)
- PSMD1 (proteasome 26S subunit, non-ATPase 1)
- PSMD10 (proteasome 26S subunit, non-ATPase 10)
- PSMD11 (proteasome 26S subunit, non-ATPase 11)
- PSMD12 (proteasome 26S subunit, non-ATPase 12)
- PSMD13 (proteasome 26S subunit, non-ATPase 13)
- PSMD14 (proteasome 26S subunit, non-ATPase 14)
- PSMD2 (proteasome 26S subunit ubiquitin receptor, non-ATPase 2)
- PSMD3 (proteasome 26S subunit, non-ATPase 3)
- PSMD4 (proteasome 26S subunit ubiquitin receptor, non-ATPase 4)
- PSMD5 (proteasome 26S subunit, non-ATPase 5)
- PSMD6 (proteasome 26S subunit, non-ATPase 6)
- PSMD7 (proteasome 26S subunit, non-ATPase 7)
- PSMD8 (proteasome 26S subunit, non-ATPase 8)
- PSMD9 (proteasome 26S subunit, non-ATPase 9)
- PSME1 (proteasome activator subunit 1)
- PSME2 (proteasome activator subunit 2)
- PSME3 (proteasome activator subunit 3)
- PSME4 (proteasome activator subunit 4)
- PSMF1 (proteasome inhibitor subunit 1)
- RPS27A (ribosomal protein S27a)
- UBA52 (ubiquitin A-52 residue ribosomal protein fusion product 1)
- UBB (ubiquitin B)
- UBC (ubiquitin C)
